# positive regulation of kinase activity

Organism: Saccharomyces cerevisiae S288C
Source: Gene Ontology annotations
Aspect: biological process
Evidence codes: IMP mutant phenotype

Any process that activates or increases the frequency, rate or extent of kinase activity, the catalysis of the transfer of a phosphate group, usually from ATP, to a substrate molecule.

Genes annotated directly (1):
- GCN1 (Gcn1p): involved in, IMP PMID:21239490

Further genes annotated to more specific terms (4):
RPP1B, RPS10A, RPS10B, SLI15

Identifier: GO:0033674
Synonyms: up regulation of kinase activity; up-regulation of kinase activity; upregulation of kinase activity
Parent terms: is a positive regulation of phosphorylation; is a positive regulation of catalytic activity; is a regulation of kinase activity
Child terms with annotated genes: positive regulation of protein kinase activity (4)
